Organism: Candidozyma auris
Source: Gene Ontology annotations
Aspect: biological process
Evidence codes: IEA electronic annotation

Genes annotated directly: acts upstream of or within, IEA (4):
- CJI97_001400
- CJI97_003137
- CJI97_003483
- CJI97_005595

Further genes annotated to more specific terms (24):
- B9J08_000668
- B9J08_000787
- B9J08_001297
- B9J08_001368
- B9J08_001489
- B9J08_001847
- B9J08_002554
- B9J08_003121
- B9J08_003180
- B9J08_003449
- B9J08_004450
- CJI97_000669
- CJI97_000999
- CJI97_001236
- CJI97_001401
- CJI97_001542
- CJI97_002817
- CJI97_003193
- CJI97_003252
- CJI97_004350
- CJI97_004461
- CJI97_005027
- ERG3 (C-5 sterol desaturase)
- ERG6 (sterol 24-C-methyltransferase)

GO term: alcohol metabolic process
The chemical reactions and pathways involving alcohols, any of a class of compounds containing one or more hydroxyl groups attached to a saturated carbon atom.
Identifier: GO:0006066
Synonyms: alcohol metabolism
Parent terms: is a small molecule metabolic process
Child terms with annotated genes: polyol metabolic process (11); primary alcohol metabolic process (6); alcohol catabolic process (3); alcohol biosynthetic process (11); secondary alcohol metabolic process (7)
